primary ciliary dyskinesia 48
Danio rerio, Alliance of Genome Resources disease annotations

A primary ciliary dyskinesia characterized by recurrent upper and lower respiratory infections due to impaired ciliary movement and clearance, resulting from defects in the radial spokes and central pairs of microtubules in motile cilia that has material basis in homozygous mutation in the NME5 gene on chromosome 5q31. Situs abnormalities have not been reported.

Identifier: DOID:0070761
Synonyms: CILD48; primary ciliary dyskinesia-48 without situs inversus
Parent terms: is a autosomal recessive disease; is a primary ciliary dyskinesia
Evidence codes: IEA electronic annotation

Associated genes (1):
- nme5 (NME/NM23 family member 5): implicated via orthology, IEA based on NME5 (Hsa)
